hypomyelinating leukodystrophy 20
Mus musculus, Alliance of Genome Resources disease annotations

A hypomyelinating leukodystrophy characterized by progressive loss of developmental milestones starting at about 12 to 16 months of age after normal early development that has material basis in homozygous or compound heterozygous mutation in CNP on chromosome 17q21.2.

Identifier: DOID:0112153
Synonyms: CNP-RELATED CONDITION; HLD20
Parent terms: is a autosomal recessive disease; is a hypomyelinating leukodystrophy
Evidence codes: IEA electronic annotation

Associated genes (1):
- Cnp (2',3'-cyclic nucleotide 3' phosphodiesterase): implicated via orthology, IEA based on CNP (Hsa)
